Disease: neurocirculatory asthenia
Species: Homo sapiens
Database: Alliance of Genome Resources disease annotations
Description: A somatoform disorder that involves heart disease symptoms without any identifiable physiological abnormalities.
Identifier: DOID:11569
Synonyms: cardiac neuroses; cardiac neurosis; cardiovascular malfunction arising from mental factors; cardiovascular neurosis; Da Costa's syndrome; Effort Syndrome
Parent terms: is a anxiety disorder; is a somatoform disorder
Child terms with annotated genes: Orthostatic Intolerance (4)
Evidence codes: IAGP association of genotype and phenotype; IEP expression pattern

Associated genes (5):
- GNB3 (G protein subunit beta 3): implicated, IAGP PMID:11910300
- SLC6A2 (solute carrier family 6 member 2): implicated, IAGP PMID:10684912; IAGP
- GNAS (GNAS complex locus): implicated, IAGP PMID:11910300
- MT-ND2 (mitochondrially encoded NADH dehydrogenase 2): implicated, IAGP PMID:10449650
- NPPB (natriuretic peptide B): marker, IEP PMID:23373852

Further genes annotated to more specific terms (3):
- HSPA5 (heat shock protein family A (Hsp70) member 5)
- SLC6A3 (solute carrier family 6 member 3)
- DBH (dopamine beta-hydroxylase)
